Infertility
Homo sapiens, Harmonizome dataset DisGeNET Gene-Phenotype Associations

Inability to reproduce after a specified period of unprotected intercourse. Reproductive sterility is permanent infertility. (Experimental Factor Ontology, EFO_0000545)

Link: https://www.disgenet.org/browser/0/1/0/C0021359
Set type: phenotype
Association: gene-phenotype associations curated from genetic association studies
Measurement: genetic association by data aggregation from genome-wide association and other genetic association studies

Genes (124):
ADGRG2, AK7, AR, ATM, BRCA2, BRDT, C3, C5, C9, CCDC39, CCDC40, CCNO, CDH23, CEP19, CFAP251, CFAP298, CFAP300, CFAP43, CFAP44, CFI, CYP17A1, DHH, DNAAF1, DNAAF11, DNAAF19,
DNAAF2, DNAAF3, DNAAF4, DNAAF5, DNAAF6, DNAH1, DNAH11, DNAH5, DNAH9, DNAI1, DNAI2, DNAJB13, DNAL1, DRC1, DRC2, DRC4, EHMT2, ESR1, FSHB, FSIP2, GAS2L2, GBA2, GLI2, GSTM1, H6PD,
HERC2, HESX1, HJV, HLA-DQA1, HLA-DQB1, HSD17B3, HYDIN, IFT140, IL1A, IL1R2, IL6ST, KL, KLHL10, LEP, LEPR, LHX4, LMNA, LRRC56, MAGEL2, MCIDAS, MEI1, MEIOB, MIF, MKRN3, NANOS1,
NDN, NLRP5, NME8, NPAP1, NPHP4, NR3C1, ODAD1, ODAD2, ODAD3, ODAD4, OFD1, OTX2, PADI6, PATL2, PLCZ1, PLIN1, POU1F1, PRLR, PROP1, PTGER2, QRICH2, RNF216, RPGR, RSPH1, RSPH3,
RSPH4A, RSPH9, SEPTIN12, SLC26A8, SNRPN, SOHLH1, SOX3, SPAG1, SPATA16, SRY, STK36, STUB1, SUN5, TEX14, TRO, TSGA10, TTC19, USP8, VEGFA, WEE2, ZMPSTE24, ZMYND10, ZP1, ZP3
